Organism: Homo sapiens
Source: Probes & Drugs

Targets (7):
- ALDH1A1 (aldehyde dehydrogenase 1 family member A1): biochemical pActivity 4.95
- ALOX15 (arachidonate 15-lipoxygenase): biochemical pActivity 4.4
- CYP3A4 (cytochrome P450 family 3 subfamily A member 4): biochemical pActivity 4.6
- FBXO3 (F-box protein 3): biochemical pActivity 5.3
- HSD17B10 (hydroxysteroid 17-beta dehydrogenase 10): biochemical pActivity 4.8
- MAPT (microtubule associated protein tau): biochemical pActivity 5.35
- PRKDC (protein kinase, DNA-activated, catalytic subunit): biochemical pActivity 4.82

Compound: DMNB
